# Bone Diseases

Organism: Homo sapiens
Source: Harmonizome dataset CTD Gene-Disease Associations
Set type: disease
Association: gene-disease associations by manual literature curation
Measurement: association by literature curation

Genes (536):
MMP2 TRPV4 TGFBR2 JAG1 BMP2 ALDH7A1 SLC39A13 TNF BAX CASP3 BCL2 CAT NOS2 COL1A1 FN1 IL6 ABCB1 IL1B FOS CCL2 MAPK1 BGLAP APP VEGFA TNFRSF11B
IGF1 DDIT3 CTNNB1 CASP9 MAPK3 TGFB1 NR3C1 CXCL8 VCAM1 ABCC2 RELA SP7 JUN FAS PTGS2 TP53 HMOX1 AKT1 TNFSF11 RUNX2 NQO1 GSR MAPK8 TFRC VDR
ALPL SLC11A2 SOD2 ATM PRL EGR1 ICAM1 IFNG HSPD1 CYP1A1 NOS3 IL4 GSK3B NFKBIA GLUL HSPA5 KRT8 MDM2 BCL2L1 SOD1 LHB SP3 SERPINE1 HIF1A SP1
GPT TF ATF3 BDNF OCLN PPARA AGT INS GSTA4 MT1A FLT1 SRC LCK GEM GADD45A PTEN BAD CALR ABCC3 TLR4 CCND1 VIM CLU ANPEP FASLG
PARP1 CCNB1 ANXA2 MYC ARNT PRDX1 CYCS ANXA1 CDH1 NUCKS1 UGCG CXCL10 RAN CYP1A2 MAPK9 SNCA CDKN1A TRIB3 DRD2 ALB SERPINH1 CASP8 CSF1 MAPK14 MYH7
CYP7A1 ANXA3 ATP1A1 GPX1 ABCC1 CALM2 SLC1A2 HIGD1A GAD1 GPC1 PDGFRA RAF1 MT2A ITPR1 B2M MCM2 SPP1 GOT1 IHH PGK1 BIRC5 CASP7 INHBA PPIF ALAS1
FSHB HMGCS2 CTSL CDKN1B HSPA8 TOB1 EGR2 PON1 IGFBP5 G6PD PGF SPARC FABP2 PEBP1 FMO5 PIK3R1 MCL1 HSPH1 PRKCE GSTM1 PRKCB PPARGC1A CYP2E1 GPX2 DUSP1
PTK2 FGF9 ARHGDIA ADM APEX1 NFE2L2 RCAN1 RAC1 RALGPS2 PPIA BIK FASN TNFSF10 HSPA1A STAT3 FABP1 HSPB1 PKD2L2 MAP2K2 MYH6 GH1 IL1A POR CCND3 RPSA
EDN1 PER1 CCNA2 TGFB2 HSPA1B ACP5 GSTA2 FKBP4 PPARG F10 NDRG1 HMGCR SELE VASN YRDC NFKB2 TIE1 IKBKB PDIA4 CYP3A4 HERPUD1 SPHK1 EGFR GPM6A ATF4
CD81 HSD17B2 MME EIF1B C3 MGAT2 ABL1 PLG SERPINC1 CD44 ACHE CREB1 IGF1R MCF2L FABP4 PTH TGFBR1 TARS1 NUSAP1 MARCKS S100B BUB1 RABGGTB MYL1 CP
MAP3K5 KRT19 ACO2 UBE2D2 LEP P4HA2 TYMS NFKB1 UNG CYP26A1 THRSP PCOLCE GULOP EFNB1 EHHADH CYP24A1 SIRT1 CKB HNF4A ESR1 SDS ABCD1 FTL MDM4 AGO2
IL10 FGA NAMPT UBE2C CRIP2 ACAA1 PRPF38A CDKN2A NFKBIE HSPE1 JUNB IFNA1 HRK CSAD SLC39A10 CD36 PLAT PRLR APOA1 RB1 CCNE2 TK1 PGD CHORDC1 ILK
PGRMC1 CTH OAT CNN1 DMTN SULT2A1 FGF2 SLC3A2 PDK4 MAFK SLC27A1 S100A9 GCLC FBXL3 CALD1 FMO2 JUND ALDH1A1 PDGFRB WDR31 SDF4 P4HA1 NELFA KANK2 ABCG2
MAFF FGF1 IL2 LDHA RGS2 GUCY1B1 CPS1 TH CTRL GSTA1 SNAI2 PKM HADHB CLK1 ITGB1 MET RARA SF3B3 SUCNR1 ISLR ADH4 CYBA AR CCNE1 BACE1
SFTPB ACADL ACTA2 MAPKAPK2 CSNK2A1 GPER1 CHUK APOB IL23A SLC39A5 HNRNPH2 EFNA4 ADH1A METTL1 HTRA1 TOM1 BCL2L11 NOL3 CD47 ID1 HPRT1 ACSL1 COL11A1 CYP3A5 HOMER1
SERPINE2 KRT6A ACTR2 GPSM1 NR1I3 GLUD1 TXN2 CCNB2 ECHS1 TXNRD1 EPHX1 SPG7 CSF1R ABAT ZNF207 EDNRB TRIB1 CSF2 PBX3 EGLN3 MAOA LPIN1 HADHA NDRG2 MAFB
C1QB FMO4 UGT1A1 SSB HSF2 CRYAB CYP4B1 CXCR4 PPP3CA MTHFD2 RND3 CCND2 SPHK2 AKR1B1 CYP2C9 XBP1 PRICKLE2 CYP4A11 LBP LCAT ATP5F1A AGER PRDX3 IGFBP1 CDK1
MGMT HMGCS1 OS9 SNAI1 SLC29A2 ACAT2 ID2 CD74 SST RGS4 UGT1A6 CPT1A RDH10 ACTG1 SLC39A11 PRODH2 SBNO1 TCF4 PMAIP1 HSPB8 SDC4 RELB ANXA4 CAMK1D SPA17
KIF2C PNKD C8A ALG2 CYP19A1 TCF21 BMP2K MAP2 CTSD SQSTM1 GALT LGALS4 SCD RHPN2 FYN HSP90AA1 AIFM1 PLA2G2A CXCL12 TNFRSF10B ALDH2 NPR2 SLC22A7 ACAA2 DNMT3B
CD3G NR4A3 PLPP3 EP300 FOSL2 CIDEB CLN8 DKK1 FOXN3 F2 GSTP1 NCF4 PCP4 CLDN1 JDP2 SIGMAR1 CEBPA NR4A1 EEF1A1 RBP1 PER2 KLF10 DNMT3A CDC42 ERN1
CRYAA MCM4 ECH1 PCYT1A COL15A1 SMTN BACH2 MSH2 CX3CL1 SPZ1 KDR BAG3 PSME3 GNAT1 COMT KCNK5 ABCA1 ATP5F1B ATP1B1 LDLR DNAJA1 PCYOX1 XRCC4 RBM25 RPA3
BAIAP2L1 TIMM17A ITIH2 TPI1 GSTM2 ABCG5 AADAC MYO1E GSTA3 KLF13 CAP2

Link: http://ctdbase.org/detail.go?type=disease&acc=MESH:D001847
